Organism: Homo sapiens
Source: Harmonizome dataset Reactome Pathways
Set type: pathway
Association: protein-pathway associations from curated pathways
Measurement: association by literature curation

Genes (25):
- BMAL1 (basic helix-loop-helix ARNT like 1)
- CARM1 (coactivator associated arginine methyltransferase 1)
- CHD9 (chromodomain helicase DNA binding protein 9)
- CLOCK (clock circadian regulator)
- CPT1A (carnitine palmitoyltransferase 1A)
- CREBBP (CREB binding lysine acetyltransferase)
- EP300 (EP300 lysine acetyltransferase)
- HDAC3 (histone deacetylase 3)
- HELZ2 (helicase with zinc finger 2)
- MED1 (mediator complex subunit 1)
- NCOA1 (nuclear receptor coactivator 1)
- NCOA2 (nuclear receptor coactivator 2)
- NCOA6 (nuclear receptor coactivator 6)
- NCOR1 (nuclear receptor corepressor 1)
- NPAS2 (neuronal PAS domain protein 2)
- NR1D1 (nuclear receptor subfamily 1 group D member 1)
- PPARA (peroxisome proliferator activated receptor alpha)
- PPARGC1A (PPARG coactivator 1 alpha)
- RORA (RAR related orphan receptor A)
- RXRA (retinoid X receptor alpha)
- SMARCD3 (SWI/SNF related BAF chromatin remodeling complex subunit D3)
- SREBF1 (sterol regulatory element binding transcription factor 1)
- TBL1X (transducin beta like 1 X-linked)
- TBL1XR1 (TBL1X/Y related 1)
- TGS1 (trimethylguanosine synthase 1)

Set: RORA activates circadian gene expression
